anorexia nervosa
Homo sapiens, Rat Genome Database disease ontology annotations

An eating disorder characterized by refusal to maintain a healthy body weight, and an obsessive fear of gaining weight due to a distorted self image.

Identifier: DOID:8689
Synonyms: AN; ANON
Parent terms: is a eating disorder
Evidence codes: IAGP association of genotype and phenotype; IDA direct assay; IEP expression pattern; ISS sequence or structural similarity

Genes annotated directly (4):
- NR3C1 (nuclear receptor subfamily 3 group C member 1): IDA PMID:10356629
- HTR4 (5-hydroxytryptamine receptor 4): ISS from MouseDO
- AKAP6 (A-kinase anchoring protein 6): susceptibility, IAGP PMID:21079607
- IGFALS (insulin like growth factor binding protein acid labile subunit): IEP PMID:11248743
